delta1-piperideine-2-carboxylate reductase activity
Mus musculus, Gene Ontology annotations

Catalysis of the reaction: NADP+ + L-pipecolate = NADPH + delta1-piperideine-2-carboxylate.

Identifier: GO:0047125
Synonyms: D1-piperideine-2-carboxylate reductase activity; delta 1-piperideine-2-carboxylate reductase activity
Parent terms: is a oxidoreductase activity, acting on the CH-NH group of donors, NAD or NADP as acceptor
Aspect: molecular function
Evidence codes: IDA direct assay; IEA electronic annotation; ISO sequence orthology; ISS sequence or structural similarity

Genes annotated directly (1):
- Crym (crystallin, mu): enables, IDA PMID:24467707; ISS; IEA; ISO
